regulation of vascular endothelial growth factor receptor signaling pathway
Sus scrofa, Gene Ontology annotations

Any process that modulates the frequency, rate or extent of vascular endothelial growth factor receptor signaling pathway activity.

Identifier: GO:0030947
Synonyms: regulation of vascular endothelial growth factor receptor signalling pathway; regulation of VEGF receptor signaling pathway; regulation of VEGF receptor signalling pathway
Parent terms: is a regulation of signal transduction; is a regulation of cellular response to growth factor stimulus
Regulates: regulates vascular endothelial growth factor receptor signaling pathway
Child terms with annotated genes: negative regulation of vascular endothelial growth factor receptor signaling pathway (4); positive regulation of vascular endothelial growth factor receptor signaling pathway (4)
Aspect: biological process
Evidence codes: IBA biological aspect of ancestor; IEA electronic annotation

Genes annotated directly (3):
- DLL1 (delta like canonical Notch ligand 1): involved in, IEA
- NRP1 (neuropilin 1): involved in, IBA
- TMEM204 (transmembrane protein 204): involved in, IBA

Further genes annotated to more specific terms (8):
- DAB2IP (DAB2 interacting protein)
- EMILIN1 (elastin microfibril interfacer 1)
- GRB10 (growth factor receptor bound protein 10)
- MT3 (metallothionein 3)
- NEDD4 (NEDD4 E3 ubiquitin protein ligase)
- PRKD2 (protein kinase D2)
- PTPN1 (protein tyrosine phosphatase non-receptor type 1)
- ROBO1 (roundabout guidance receptor 1)
